SP8 (Homo sapiens): relations recorded in MSigDB transcription factor motif sets

SP8 has its expression controlled by CEBPA; CEBPB; CEBPG; CUX1; ESRRA; FOXA2; GFI1; GTF2A1; GTF2A2; HNF1A; HNF4A; IRF8; LEF1; LHX3; MAF; MAZ; NR1H4; NRF1; ONECUT1; PDX1; PITX2; SMAD4; SP1; SRY; TCF4.
SP8 has its expression controlled by TP53; VSX1; ZEB1.